Organism: Homo sapiens
Source: Enrichr library DisGeNET
Set type: genes associated with a disease
Resource: https://www.disgenet.org

Genes (26):
IGKV2-29, TTR, SMARCD3, PRDM1, BMS1P20, CBX7, B2M, IGKV3-20, CALR, BABAM2, BCR, LINC00457, APOA1, FGA, NPPB, MMP1, PLXNB2, IGKV3D-15, LINC02343, IGKV1D-8, CCND1, MMP2, PFDN5, CYP1B1, DNAH11,
GRM7

Gene list: Primary amyloidosis
